Phenotype: resistance to nocodazole
Species: Schizosaccharomyces pombe
Database: PomBase single-locus phenotype annotations
Description: An increased chemical resistance phenotype observed in the vegetative growth phase of the life cycle in which cells grow in the presence of a higher concentration of nocodazole than normal.
Identifier: FYPO:0003022
Synonyms: resistance to nocodazole during vegetative growth; resistant to nocodazole
Parent terms: is a increased resistance to chemical during vegetative growth

Genes whose perturbation gives this phenotype (1):
- nda3 (beta-1 tubulin): ben1- (unknown, Not assayed or wild type, cell growth assay) PMID:6887245; nda3-TB101 (amino_acid_mutation, Not assayed or wild type, cell growth assay) PMID:33925026
